Cell type: Exc L5-6 FEZF2 IFNG-AS1, allen brain
Species: Homo sapiens
Database: Human Reference Atlas ASCT+B tables
Located in: Primary motor cortex
Organ: allen brain
References: Bakken, Trygve E et al. 2021. “Comparative Cellular Analysis of Motor Cortex in Human, Marmoset and Mouse.” Nature 598 (7879): 111–19. https://doi.org/10.1038/s41586-021-03465-8.; https://doi.org/10.1038/s41586-021-03465-8

Gene markers (2):
NPSR1-AS1, LOC105369818
